chromosomal region
Homo sapiens, Gene Ontology annotations

Any subdivision of a chromosome along its length.

Identifier: GO:0098687
Synonyms: chromosome region
Parent terms: is a cellular anatomical structure; part of chromosome
Child terms with annotated genes: chromosome, centromeric region (245); chromosome, telomeric region (165); chromosome, centromeric core domain (6)
Aspect: cellular component
Further genes annotated only to more specific terms: 389
Evidence codes: IEA electronic annotation; NAS non-traceable author statement

Genes annotated directly (4):
- MRE11 (MRE11 double strand break repair nuclease): located in, NAS PMID:26512707
- SMC6 (structural maintenance of chromosomes 6): located in, IEA
- NBN (nibrin): located in, NAS PMID:26512707
- RAD50 (RAD50 double strand break repair protein): located in, NAS PMID:26512707

Complexes and other annotated entities (1):
- MRN double-strand break repair complex: located in, NAS PMID:26512707
